Organism: Homo sapiens
Source: Probes & Drugs

Targets (5):
- FFP: biochemical pActivity 4.25
- KMT2A (lysine methyltransferase 2A): biochemical pActivity 4.75
- MEN1 (menin 1): biochemical pActivity 4.75
- POLB (DNA polymerase beta): biochemical pActivity 4.85
- SKA: biochemical pActivity 5.6

Compound: WAY-320726
